Gene set: Abnormal Head Morphology (MP:0000432)
Species: Mus musculus
Database: Enrichr library KOMP2 Mouse Phenotypes 2022
Set type: genes associated with a phenotype
Resource: https://www.mousephenotype.org/

Genes (26):
Maz, Duoxa2, Nfya, Babam1, Pthlh, Ap5z1, Cpap, Klhdc2, Celsr1, Plag1, Ctsa, Dnase1l2, Ankrd11, Spred1, Npr2, Mettl5, Akap9, Ctnnb1, Tns3, Park7, Trabd2b, Gpr176, Mettl23, Appbp2, Rnf168,
Cdk5rap2
